Organism: Homo sapiens
Source: ChEA3 tissue library, other lower GI
Content: genes co-expressed with the factor in samples of this tissue

Co-expressed genes (300):
ARID4B, BDP1, ODF2L, HOOK3, RBM39, TMEM68, USP8, ATXN3, ZNF268, SCAF11, SENP7, MPV17L, CEP83, CCDC66, MDM4, ZNF675, ZNF100, NEMF, TRIM13, ZNF197, ZNF793, HAUS3, SREK1, DBT, ZNF397,
SCAI, FBXO22, ZNF891, ZNF546, CEP57L1, ZNF26, ZNF432, NAA15, SANBR, ZNF43, ZNF320, GPALPP1, ZNF826P, DNAL1, ZNF264, N4BP2L2, GTPBP10, MRPL42, SLFN12L, ZNF799, SPICE1, PHIP, AGO3, FRMD4B, MRE11,
ZNF347, ZNF626, ZNF257, THOC2, ZNF714, ZNF681, PPM1K, ZNF440, NSD3, KIAA1958, HELB, ZNF430, TYW5, ZNF493, ZNF559, ALG11, ZNF506, ZKSCAN1, CEP97, XRCC2, ICA1L, CEP290, MMS22L, RGS17, CCT6A3P,
UTP15, ZNF439, ZNF37BP, ANKRD12, SMC5, SEC22A, FBXL20, SPEF2, ZNF471, QTRT2, ZFYVE16, DTWD2, RP11-313J2.1, ZNF529, CEP135, ZNF568, MYLK3, XIAP, RUFY3, ST8SIA5, MLANA, NOX4, EXPH5, ZNF121, ESCO1,
CRPPA, ORC2, ZFP30, ZNF37A, GVQW1, FZD3, CTD-2245F17.3, EXOC1, RNF180, U2SURP, PCDHB19P, ZBTB25, NKTR, ZNF737, OTUD7B, USP49, TAF1B, EFCAB13, LRRC49, ZNF66, KIAA0586, ARID4A, ACVR2B, PPP1R9A, TMEM67,
RBM41, POU5F2, GPR137C, ICE2, WDR12, PAPOLG, ZNF566, PAWR, HERC4, MDM2, CCDC125, MTA3, PLEKHA1, KIF3A, CEP43, TAF1D, ZNF611, RNF115, IFT56, CCNT2, OTUD6B, ZNF426, TSEN2, ZNF595, ZNF555,
ELP2, AEBP2, ZNF708, CCDC122, CA5B, ZNF285, DNTTIP2, KLRD1, BICD1, CFAP69, NPHP3, ZNF680, SLC25A30, ZNF292, SCYL3, BTBD8, INTU, CRLF3, ZNF844, LYRM7, SHTN1, NPFFR1, ZNF667, ZNF253, RUFY2,
CARF, EIF4E, PNISR, CHMP1B2P, KRR1, CCAR1, ZCCHC4, RPGR, ZNF562, ZMAT1, AL356053.1, MTREX, TADA2A, RBM25, TRIM59, DHX36, ZNF639, FNBP4, AMER2, MCPH1, SERPINA10, GEN1, ZFP14, GABPB2, POLK,
SHPRH, TSLIG2, IFT81, ADAT2, FRA10AC1, SFT2D2, ZNF486, ZNF141, MAK, CSPG4P12, CCDC39, TRMT9B, CLHC1, RP11-255H23.2, REST, ZNF44, DGKH, AP3B2, TRDMT1, STAU2, AFG2A, ARB2A, S100PBP, GSTCD, GTF2H2,
ZSCAN30, PIAS2, ATAD5, ZNF791, ZNF605, UEVLD, ZNF382, SRSF11, PACRGL, ZNF527, PTCD2, ATRX, RFTN2, TXK, GPATCH2, ZBTB8A, NAA16, ANKRD26, FAM227A, ASB4, RP11-382A20.3, ZNF99, VPS41, RP11-437B10.1, ZNF429,
TSGA10, ZNF470, SLTM, RFX3, CSMD3, EFCAB7, CECR2, CTDSPL2, MTBP, APPBP2, RSF1, TOGARAM1, PPIAL4G, RP11-632K20.7, FRRS1, CASP8, GK5, ZFC3H1, CAPRIN2, PURA, DCAF10, DDX59, CCDC90B, ZNF302, INTS6,
CEP44, ZNF329, ERC2, DPY19L1P1, RRN3P1, MTAP, ZNF678, DNM1L, ZNF136, ANKRD36, GCFC2, ZNF333, CACUL1, HNRNPA1P54, UBN2, TEX9, ANGEL2, CEP85L, AC074141.3, ALG10B, PCM1, ZBTB10, KLHL28, RNPC3, PTGR2

Transcription factor: ZNF431 (zinc finger protein 431)
